# MHC class II protein complex binding

Organism: Danio rerio
Source: Gene Ontology annotations
Aspect: molecular function
Evidence codes: IBA biological aspect of ancestor

Binding to a class II major histocompatibility complex.

Genes annotated directly: enables, IBA (10):
- b2m (beta-2-microglobulin)
- b2ml (beta-2-microglobulin, like)
- mhc2d4b (major histocompatibility complex class II d4b)
- mhc2d8.35a1 (major histocompatibility complex class II d8.35a1)
- mhc2d8.35b2 (major histocompatibility complex class II d8.35b2)
- mhc2d8.46a (major histocompatibility complex class II d8.46a)
- mhc2dbb (major histocompatibility complex class II DBB gene)
- mhc2dga (major histocompatibility complex class II DGA gene)
- mhc2dhb (major histocompatibility complex class II DHB gene)
- zmp:0000001006 (zmp:0000001006)

Identifier: GO:0023026
Parent terms: is a MHC protein complex binding
